Organism: Homo sapiens
Source: Enrichr library Jensen TISSUES
Set type: genes or proteins expressed in a tissue or cell type
Resource: http://tissues.jensenlab.org/

Genes (58):
- ACE (angiotensin I converting enzyme)
- ADAMTS7 (ADAM metallopeptidase with thrombospondin type 1 motif 7)
- AGTR1 (angiotensin II receptor type 1)
- AGTR2 (angiotensin II receptor type 2)
- AKT1 (AKT serine/threonine kinase 1)
- APOE (apolipoprotein E)
- BMS1 (BMS1 ribosome biogenesis factor)
- CCL2 (C-C motif chemokine ligand 2)
- CCND1 (cyclin D1)
- CD34 (CD34 molecule)
- CDK2 (cyclin dependent kinase 2)
- CDKN1A (cyclin dependent kinase inhibitor 1A)
- CDKN1B (cyclin dependent kinase inhibitor 1B)
- CSRP2 (cysteine and glycine rich protein 2)
- EDN1 (endothelin 1)
- EGR1 (early growth response 1)
- ELN (elastin)
- F3 (coagulation factor III, tissue factor)
- FGF2 (fibroblast growth factor 2)
- HBA1 (hemoglobin subunit alpha 1)
- HMOX1 (heme oxygenase 1)
- ICAM1 (intercellular adhesion molecule 1)
- IL1B (interleukin 1 beta)
- KDR (kinase insert domain receptor)
- KLF4 (KLF transcription factor 4)
- KLF5 (KLF transcription factor 5)
- LDB3 (LIM domain binding 3)
- MAPK3 (mitogen-activated protein kinase 3)
- MEOX2 (mesenchyme homeobox 2)
- MMP2 (matrix metallopeptidase 2)
- MMP9 (matrix metallopeptidase 9)
- MYH10 (myosin heavy chain 10)
- MYH11 (myosin heavy chain 11)
- MYOCD (myocardin)
- NOS3 (nitric oxide synthase 3)
- NPPC (natriuretic peptide C)
- OLR1 (oxidized low density lipoprotein receptor 1)
- PDGFA (platelet derived growth factor subunit A)
- PDGFB (platelet derived growth factor subunit B)
- PDGFRB (platelet derived growth factor receptor beta)
- PPARG (peroxisome proliferator activated receptor gamma)
- PTPRC (protein tyrosine phosphatase receptor type C)
- REN (renin)
- SELP (selectin P)
- SERPINE1 (serpin family E member 1)
- SMTN (smoothelin)
- SPP1 (secreted phosphoprotein 1)
- SRF (serum response factor)
- TFPI (tissue factor pathway inhibitor)
- TGFB1 (transforming growth factor beta 1)
- TIMP1 (TIMP metallopeptidase inhibitor 1)
- TIMP2 (TIMP metallopeptidase inhibitor 2)
- TNC (tenascin C)
- TNF (tumor necrosis factor)
- VCAM1 (vascular cell adhesion molecule 1)
- VCAN (versican)
- VEGFA (vascular endothelial growth factor A)
- VWF (von Willebrand factor)

Set: Neointima
